# Dentinogenesis Imperfecta

Organism: Homo sapiens
Source: DisGeNET, all sources
Class: Congenital Abnormality

Score 0.3 or more (1):
DSPP

Score 0.1 to 0.3 (12):
MMP20, AMELY, ENAM, WDR72, COL1A1, COL1A2, FKBP10, SERPINH1, PPIB, TRIP11, SEC24D, ZNF469

Score below 0.1, mostly text-mined (22):
- DSG1 (desmoglein 1)
- DMP1 (dentin matrix acidic phosphoprotein 1)
- SPP1 (secreted phosphoprotein 1)
- BMP2 (bone morphogenetic protein 2)
- AKR1C2 (aldo-keto reductase family 1 member C2)
- GC (GC vitamin D binding protein)
- ALB (albumin)
- BMP1 (bone morphogenetic protein 1)
- DLX3 (distal-less homeobox 3)
- GDF2 (growth differentiation factor 2)
- TNC (tenascin C)
- IFNG (interferon gamma)
- CXCL10 (C-X-C motif chemokine ligand 10)
- MMP9 (matrix metallopeptidase 9)
- SLC6A2 (solute carrier family 6 member 2)
- TNNC1 (troponin C1, slow skeletal and cardiac type)
- SLC6A5 (solute carrier family 6 member 5)
- KLK4 (kallikrein related peptidase 4)
- DMTF1 (cyclin D binding myb like transcription factor 1)
- TSPAN1 (tetraspanin 1)
- NET1 (neuroepithelial cell transforming 1)
- PRPF38B (pre-mRNA processing factor 38B)

UMLS: C0011436
